Disease: fetal akinesia deformation sequence syndrome 2
Species: Caenorhabditis elegans
Database: Alliance of Genome Resources disease annotations
Description: A fetal akinesia deformation sequence that has material basis in homozygous or compound heterozygous mutation in the RAPSN gene on chromosome 11p11.2.
Identifier: DOID:0111378
Synonyms: FADS2; fetal akinesia deformation sequence 2
Parent terms: is a autosomal recessive disease; is a fetal akinesia deformation sequence syndrome
Evidence codes: IEA electronic annotation

Associated genes (1):
- rpy-1 (43 kDa receptor-associated protein of the synapse homolog): implicated via orthology, IEA based on RAPSN (Hsa)
